# intracellular signaling cassette

Organism: Macaca mulatta
Source: Gene Ontology annotations
Aspect: biological process
Further genes annotated only to more specific terms: 497
Evidence codes: IEA electronic annotation

An intracellular signaling module that is part of larger signaling pathways that can be initiated either intracellularly or by cell surface receptors. Intracellular signaling cassettes are discrete signaling units that are often shared by multiple signaling pathways.

Genes annotated directly: involved in, IEA (6):
- IKBKB (inhibitor of nuclear factor kappa B kinase subunit beta)
- LOC714689
- NFKB2 (nuclear factor kappa B subunit 2)
- PDPK1 (3-phosphoinositide dependent protein kinase 1)
- SMAD4 (SMAD family member 4)
- TRAF6 (TNF receptor associated factor 6)

Identifier: GO:0141124
Synonyms: intracellular signaling cascade; intracellular signaling module
Parent terms: is a intracellular signal transduction
Child terms with annotated genes: MAPK cascade (98); canonical NF-kappaB signal transduction (32); small GTPase-mediated signal transduction (201); calcium-mediated signaling (98); nitric oxide-cGMP-mediated signaling (8); non-canonical NF-kappaB signal transduction (17); phosphatidylinositol 3-kinase/protein kinase B signal transduction (38); SMAD protein signal transduction (17); integrated stress response signaling (16); cAMP/PKA signal transduction (12); phospholipase C/protein kinase C signal transduction (3)
